androgen insensitivity syndrome
Rattus norvegicus, Alliance of Genome Resources disease annotations

A disorder of sexual development that is characterized by the inability of the cell to respond to androgens in individuals with a karyotype of 46,XY resulting in female physical traits but male genetic makeup.

Identifier: DOID:4674
Synonyms: AIS; androgen insensitivity syndromes; androgen receptor deficiency; Androgen Resistance Syndrome; androgen resistance syndromes; AR Deficiencies
Parent terms: is a X-linked monogenic disease; is a disorder of sexual development; is a syndrome; is a 46, XY Disorders of Sex Development
Child terms with annotated genes: partial androgen insensitivity syndrome (1)
Evidence codes: IEA electronic annotation; IEP expression pattern

Associated genes (3):
- Ar (androgen receptor): marker, IEP PMID:7643075 | implicated via orthology, IEA based on AR (Hsa), Ar (Mmu)
- Fkbp4 (FKBP prolyl isomerase 4): implicated via orthology, IEA based on Fkbp4 (Mmu)
- Kat7 (lysine acetyltransferase 7): marker via orthology, IEA based on KAT7 (Hsa)
